# NSC-87509

Organism: Homo sapiens
Source: Probes & Drugs

Targets (20):
- MAP2K6 (mitogen-activated protein kinase kinase 6): biochemical pActivity 4.38
- ALDH1A1 (aldehyde dehydrogenase 1 family member A1): biochemical pActivity 4.85
- CACNA1B (calcium voltage-gated channel subunit alpha1 B): biochemical pActivity 4.86
- FTL (ferritin light chain): biochemical pActivity 4.5
- FFP: biochemical pActivity 4.85
- MEN1 (menin 1): biochemical pActivity 4.6
- GAA (alpha glucosidase): biochemical pActivity 4.45
- THRB (thyroid hormone receptor beta): biochemical pActivity 4.68
- POLB (DNA polymerase beta): biochemical pActivity 5.65
- KDM4E (lysine demethylase 4E): biochemical pActivity 4.7
- TGR: biochemical pActivity 4.85
- USP2 (ubiquitin specific peptidase 2): biochemical pActivity 4.6
- MAPT (microtubule associated protein tau): biochemical pActivity 4.72
- TDP1 (tyrosyl-DNA phosphodiesterase 1): biochemical pActivity 5.25
- FBXO3 (F-box protein 3): biochemical pActivity 4.75
- APBA1 (amyloid beta precursor protein binding family A member 1): biochemical pActivity 4.86
- RECQL (RecQ like helicase): biochemical pActivity 5.4
- KMT2A (lysine methyltransferase 2A): biochemical pActivity 4.6
- AMPC: biochemical pActivity 4.3
- L3MBTL1 (L3MBTL histone methyl-lysine binding protein 1): biochemical pActivity 5.55
